Organism: Nakaseomyces glabratus CBS 138
Source: Candida Genome Database phenotype annotations

Genes whose perturbation gives this phenotype (1):
- CBF1 (Cbf1p): repressible, haploid, classical genetics, significant increase in the number of large-budded cells with single nuclei PMID:11438645

Phenotype: cell size: increased
The size of the cell.
